Transcription factor: KLF5 (KLF transcription factor 5) (part 4 of 4)
Species: Homo sapiens
Database: TFLink, small- and large-scale evidence

Targets, continued:
SLC1A5, SLC1A7, SLC20A1, SLC20A2, SLC22A11, SLC22A14, SLC22A15, SLC22A23, SLC22A3, SLC22A31, SLC22A4, SLC22A5, SLC22A7, SLC22A8, SLC23A1, SLC23A2, SLC24A1, SLC25A1, SLC25A10, SLC25A11, SLC25A12, SLC25A13, SLC25A14, SLC25A15, SLC25A16,
SLC25A17, SLC25A19, SLC25A20, SLC25A21, SLC25A22, SLC25A23, SLC25A24, SLC25A25, SLC25A26, SLC25A27, SLC25A28, SLC25A29, SLC25A3, SLC25A30, SLC25A32, SLC25A33, SLC25A34, SLC25A35, SLC25A36, SLC25A37, SLC25A38, SLC25A39, SLC25A4, SLC25A40, SLC25A42,
SLC25A43, SLC25A44, SLC25A45, SLC25A46, SLC25A48, SLC25A5, SLC25A51, SLC25A53, SLC25A6, SLC26A11, SLC26A2, SLC26A5, SLC26A6, SLC26A9, SLC27A1, SLC27A3, SLC27A4, SLC27A5, SLC27A6, SLC28A3, SLC29A1, SLC29A2, SLC29A3, SLC2A1, SLC2A10,
SLC2A11, SLC2A13, SLC2A3, SLC2A4, SLC2A4RG, SLC2A5, SLC2A6, SLC2A7, SLC2A8, SLC2A9, SLC30A1, SLC30A2, SLC30A3, SLC30A4, SLC30A5, SLC30A6, SLC30A7, SLC30A9, SLC31A1, SLC31A2, SLC33A1, SLC33A2, SLC34A2, SLC34A3, SLC35A1,
SLC35A2, SLC35A3, SLC35A4, SLC35A5, SLC35B1, SLC35B2, SLC35B3, SLC35B4, SLC35C1, SLC35D1, SLC35D2, SLC35D3, SLC35D4, SLC35E1, SLC35E2A, SLC35E2B, SLC35E3, SLC35E4, SLC35F2, SLC35F3, SLC35F5, SLC35F6, SLC35G1, SLC35G6, SLC35H1,
SLC36A1, SLC36A4, SLC37A1, SLC37A2, SLC37A3, SLC38A1, SLC38A10, SLC38A12, SLC38A2, SLC38A5, SLC38A6, SLC38A7, SLC38A9, SLC39A1, SLC39A10, SLC39A11, SLC39A13, SLC39A14, SLC39A2, SLC39A3, SLC39A4, SLC39A5, SLC39A6, SLC39A7, SLC39A8,
SLC39A9, SLC3A2, SLC40A1, SLC41A1, SLC41A2, SLC41A3, SLC43A1, SLC43A2, SLC43A3, SLC44A1, SLC44A2, SLC44A3, SLC44A4, SLC45A3, SLC45A4, SLC46A1, SLC46A3, SLC47A2, SLC48A1, SLC49A3, SLC49A4, SLC4A11, SLC4A1AP, SLC4A2, SLC4A3,
SLC4A4, SLC4A5, SLC4A7, SLC4A8, SLC50A1, SLC52A1, SLC52A2, SLC52A3, SLC5A1, SLC5A10, SLC5A2, SLC5A3, SLC5A6, SLC60A1, SLC60A2, SLC61A1, SLC66A1, SLC66A1LP, SLC66A2, SLC66A3, SLC67A1, SLC67A1-AS, SLC67A2, SLC68A1, SLC6A14,
SLC6A15, SLC6A19, SLC6A2, SLC6A20, SLC6A6, SLC6A8, SLC71A1, SLC71A2, SLC71A3P, SLC75A1, SLC7A1, SLC7A11, SLC7A13, SLC7A2, SLC7A5, SLC7A6, SLC7A6OS, SLC7A7, SLC7A8, SLC8A2, SLC8A3, SLC8B1, SLC9A1, SLC9A2, SLC9A5,
SLC9A6, SLC9A8, SLC9B1, SLC9B2, SLC9D1, SLCO1A2, SLCO2A1, SLCO2B1, SLCO3A1, SLCO4A1, SLCO4C1, SLCO5A1, SLF1, SLF2, SLFN11, SLFN12, SLFN13, SLFN5, SLIRP, SLIRP-OT1, SLIT3, SLITRK5, SLK, SLMAP, SLN,
SLPI, SLTM, SLU7, SLX4, SLX4IP, SLX9, SMAD1, SMAD2, SMAD3, SMAD4, SMAD5, SMAD6, SMAD7, SMAGP, SMAP1, SMAP2, SMARCA1, SMARCA2, SMARCA4, SMARCA5, SMARCAD1, SMARCAL1, SMARCB1, SMARCC1, SMARCC2,
SMARCD1, SMARCD2, SMARCD3, SMARCE1, SMC1A, SMC1B, SMC2, SMC3, SMC4, SMC5, SMC6, SMCHD1, SMCO4, SMCR8, SMDT1, SMG1, SMG5, SMG6, SMG7, SMG8, SMG9, SMIM1, SMIM10, SMIM10L1, SMIM10L2A,
SMIM10L2B, SMIM12, SMIM13, SMIM14, SMIM15, SMIM19, SMIM20, SMIM22, SMIM24, SMIM26, SMIM29, SMIM30, SMIM31, SMIM35, SMIM5, SMIM7, SMIM8, SMKR1, SMNDC1, SMO, SMOC1, SMOX, SMPD1, SMPD2, SMPD3,
SMPD4, SMPDL3B, SMS, SMTN, SMTNL2, SMU1, SMUG1, SMURF1, SMURF2, SMYD2, SMYD4, SMYD5, SNAI1, SNAI2, SNAI3, SNAP23, SNAP29, SNAP47, SNAP91, SNAPC1, SNAPC2, SNAPC3, SNAPC4, SNAPC5, SNAPIN,
SNCA, SNCB, SNCG, SND1, SNED1, SNF8, SNIP1, SNN, SNORC, SNPH, SNRK, SNRNP200, SNRNP25, SNRNP27, SNRNP35, SNRNP40, SNRNP48, SNRNP70, SNRPA, SNRPA1, SNRPB, SNRPB2, SNRPC, SNRPD1, SNRPD2,
SNRPD3, SNRPE, SNRPF, SNRPG, SNTA1, SNTB1, SNTB2, SNTG2, SNU13, SNUPN, SNW1, SNX1, SNX10, SNX11, SNX12, SNX13, SNX14, SNX15, SNX16, SNX17, SNX18, SNX19, SNX2, SNX20, SNX21,
SNX22, SNX24, SNX25, SNX27, SNX29, SNX3, SNX30, SNX31, SNX32, SNX33, SNX4, SNX5, SNX6, SNX7, SNX8, SNX9, SOAT1, SOBP, SOCS1, SOCS2, SOCS3, SOCS4, SOCS5, SOCS7, SOD1,
SOD2, SOD3, SOHLH2, SON, SORBS1, SORBS2, SORBS3, SORCS2, SORD, SORL1, SORT1, SOS1, SOS2, SOWAHA, SOWAHB, SOWAHC, SOWAHD, SOX12, SOX13, SOX14, SOX15, SOX18, SOX2, SOX21, SOX4,
SOX5, SOX6, SOX7, SOX8, SOX9, SP1, SP100, SP110, SP140, SP140L, SP2, SP3, SP4, SP5, SP6, SP7, SP8, SP9, SPA17, SPAAR, SPACA1, SPACA5, SPACA6, SPACA9, SPAG1,
SPAG16, SPAG17, SPAG4, SPAG5, SPAG7, SPAG8, SPAG9, SPARC, SPART, SPAST, SPATA1, SPATA12, SPATA13, SPATA17, SPATA18, SPATA2, SPATA20, SPATA24, SPATA2L, SPATA33, SPATA4, SPATA6, SPATA7, SPATC1, SPATC1L,
SPATS2, SPATS2L, SPC24, SPC25, SPCS1, SPCS2, SPCS3, SPDEF, SPDL1, SPDYA, SPDYC, SPECC1, SPECC1L, SPEF2, SPEN, SPESP1, SPG11, SPG21, SPG7, SPHK1, SPHK2, SPIB, SPICE1, SPIDR, SPIN1,
SPIN2B, SPIN3, SPIN4, SPINDOC, SPINK4, SPINK5, SPINT1, SPINT2, SPIRE1, SPIRE2, SPMAP2, SPMAP2L, SPMIP4, SPMIP6, SPMIP8, SPNS1, SPNS2, SPO11, SPOCD1, SPOCK2, SPOCK3, SPON1, SPON2, SPOP, SPOPL,
SPOUT1, SPPL2A, SPPL2B, SPPL3, SPR, SPRED1, SPRED2, SPRED3, SPRING, SPRTN, SPRY1, SPRY2, SPRY3, SPRY4, SPRYD3, SPRYD4, SPRYD7, SPSB1, SPSB2, SPSB3, SPSB4, SPTAN1, SPTB, SPTBN1, SPTBN2,
SPTBN4, SPTBN5, SPTLC1, SPTLC2, SPTLC3, SPTSSA, SPTSSB, SPTY2D1, SQLE, SQOR, SQSTM1, SRA1, SRBD1, SRC, SRCAP, SRCIN1, SRD5A1, SRD5A3, SREBF1, SREBF2, SREK1, SREK1IP1, SRF, SRFBP1, SRGAP1,
SRGAP2C, SRGAP3, SRI, SRM, SRP14, SRP19, SRP54, SRP68, SRP72, SRP9, SRPK1, SRPK2, SRPK3, SRPRA, SRR, SRRD, SRRM1, SRRM2, SRRM3, SRRM4, SRRM5, SRRT, SRSF1, SRSF10, SRSF11,
SRSF2, SRSF3, SRSF4, SRSF5, SRSF6, SRSF7, SRSF8, SRSF9, SRXN1, SS18, SS18L1, SS18L2, SSB, SSBP1, SSBP2, SSBP3, SSBP4, SSC4D, SSC5D, SSH1, SSH2, SSH3, SSNA1, SSPOP, SSR1,
SSR2, SSR3, SSR4, SSRP1, SSTR1, SSTR3, SSTR5, SSU72, SSX2IP, ST13, ST14, ST20, ST3GAL1, ST3GAL2, ST3GAL3, ST3GAL4, ST3GAL5, ST3GAL6, ST6GAL1, ST6GAL2, ST6GALNAC1, ST6GALNAC2, ST6GALNAC3, ST6GALNAC4, ST6GALNAC6,
ST7, ST7L, ST8SIA1, ST8SIA2, ST8SIA4, STAB1, STAC, STAG1, STAG2, STAG3, STAM, STAM2, STAMBP, STAP2, STARD10, STARD3, STARD3NL, STARD4, STARD5, STARD6, STARD7, STARD8, STARD9, STAT1, STAT2,
STAT3, STAT4, STAT5A, STAT5B, STAT6, STAU1, STAU2, STBD1, STC2, STEAP1, STEAP2, STEAP3, STEAP4, STEEP1, STIL, STIM1, STIM2, STIMATE, STIMATE-MUSTN1, STING1, STIP1, STK10, STK11, STK11IP, STK16,
STK17A, STK17B, STK24, STK25, STK26, STK3, STK31, STK32C, STK33, STK35, STK36, STK38, STK38L, STK4, STK40, STKLD1, STMN1, STMN3, STMND1, STMP1, STN1, STOM, STOML1, STOML2, STON1,
STON2, STOX1, STOX2, STPG1, STPG2, STPG4, STRA6, STRADA, STRADB, STRAP, STRBP, STRC, STRIP1, STRIP2, STRN, STRN3, STRN4, STT3A, STT3B, STUB1, STUM, STX10, STX11, STX12, STX16,
STX16-NPEPL1, STX17, STX18, STX19, STX1A, STX1B, STX2, STX3, STX4, STX5, STX6, STX7, STX8, STXBP1, STXBP2, STXBP3, STXBP4, STXBP5, STXBP5L, STXBP6, STYK1, STYX, STYXL1, SUB1, SUCLA2,
SUCLG1, SUCLG2, SUCO, SUDS3, SUFU, SUGCT, SUGP1, SUGP2, SUGT1, SULF1, SULF2, SULT1A1, SULT1A2, SULT1B1, SULT1C2, SULT1E1, SULT2B1, SULT6B1, SUMF1, SUMF2, SUMO1, SUMO2, SUMO3, SUN1, SUN2,
SUN3, SUOX, SUPT16H, SUPT20H, SUPT3H, SUPT4H1, SUPT5H, SUPT6H, SUPT7L, SUPV3L1, SURF1, SURF2, SURF4, SURF6, SUSD1, SUSD2, SUSD3, SUSD6, SUV39H1, SUV39H2, SUZ12, SV2A, SV2C, SVBP, SVIL,
SVIP, SVOP, SVOPL, SWAP70, SWI5, SWSAP1, SWT1, SYAP1, SYBU, SYCE1L, SYCE2, SYCE3, SYCP2, SYCP2L, SYDE1, SYDE2, SYF2, SYK, SYMPK, SYN1, SYN2, SYN3, SYNC, SYNCRIP, SYNDIG1L,
SYNE1, SYNE2, SYNE4, SYNGAP1, SYNGR2, SYNGR3, SYNGR4, SYNJ1, SYNJ2, SYNM, SYNPO, SYNPO2, SYNRG, SYP, SYPL1, SYPL2, SYS1, SYS1-DBNDD2, SYT1, SYT10, SYT11, SYT12, SYT13, SYT14, SYT17,
SYT2, SYT3, SYT5, SYT6, SYT7, SYT8, SYT9, SYTL1, SYTL2, SYTL3, SYTL4, SYTL5, SYVN1, SZRD1, SZT2, TAB1, TAB2, TAB3, TACC1, TACC2, TACC3, TACO1, TACR2, TADA1, TADA2B,
TADA3, TAF1, TAF10, TAF11, TAF12, TAF13, TAF15, TAF1A, TAF1B, TAF1C, TAF1D, TAF2, TAF3, TAF4, TAF4B, TAF5, TAF5L, TAF6, TAF6L, TAF7, TAF8, TAF9, TAF9B, TAFA2, TAFA4,
TAFAZZIN, TAGLN, TAGLN2, TALDO1, TAMALIN, TAMM41, TANC1, TANGO2, TANGO6, TANK, TAOK1, TAOK2, TAOK3, TAP1, TAP2, TAPBP, TAPBPL, TAPT1, TARBP1, TARBP2, TARDBP, TARS1, TARS2, TARS3, TAS1R1,
TAS1R3, TAS2R1, TAS2R14, TAS2R41, TASOR, TASOR2, TASP1, TATDN1, TATDN2, TATDN3, TAX1BP1, TAX1BP3, TBC1D1, TBC1D10A, TBC1D10B, TBC1D10C, TBC1D12, TBC1D13, TBC1D14, TBC1D15, TBC1D16, TBC1D17, TBC1D19, TBC1D2, TBC1D20,
TBC1D22A, TBC1D22B, TBC1D23, TBC1D24, TBC1D25, TBC1D2B, TBC1D30, TBC1D31, TBC1D32, TBC1D4, TBC1D5, TBC1D7, TBC1D8, TBC1D8B, TBC1D9, TBC1D9B, TBCA, TBCB, TBCC, TBCCD1, TBCD, TBCE, TBCEL, TBCK, TBK1,
TBKBP1, TBL1X, TBL1XR1, TBL2, TBL3, TBP, TBPL1, TBX1, TBX10, TBX18, TBX2, TBX20, TBX21, TBX3, TBX6, TBXA2R, TBXAS1, TC2N, TCAF1, TCAF2C, TCAIM, TCAP, TCEA1, TCEA2, TCEAL4,
TCEAL8, TCEAL9, TCEANC, TCEANC2, TCERG1, TCF12, TCF19, TCF20, TCF24, TCF25, TCF3, TCF4, TCF7, TCF7L1, TCF7L2, TCFL5, TCHHL1, TCHP, TCIRG1, TCN1, TCN2, TCOF1, TCP1, TCP11L1, TCP11L2,
TCTA, TCTN1, TCTN2, TCTN3, TDG, TDH, TDP1, TDP2, TDRD3, TDRD5, TDRD7, TDRKH, TEAD1, TEAD2, TEAD3, TEAD4, TEC, TECPR1, TECPR2, TECR, TEDC1, TEDC2, TEF, TEFM, TEKTIP1,
TELO2, TEN1, TENM3, TENM4, TENT2, TENT4A, TENT4B, TENT5A, TENT5B, TENT5C, TENT5D, TEP1, TEPSIN, TERF1, TERF2, TERF2IP, TERT, TES, TESC, TESK1, TESK2, TESMIN, TESPA1, TET1, TET2,
TET3, TEX10, TEX12, TEX14, TEX15, TEX19, TEX2, TEX22, TEX261, TEX264, TEX30, TEX38, TEX44, TEX53, TEX9, TF, TFAM, TFAP2A, TFAP2C, TFAP2E, TFAP4, TFB1M, TFB2M, TFCP2, TFCP2L1,
TFDP1, TFDP2, TFE3, TFEB, TFF1, TFF2, TFF3, TFG, TFIP11, TFPI2, TFPT, TFR2, TFRC, TG, TGDS, TGFA, TGFB1, TGFB1I1, TGFB2, TGFB3, TGFBI, TGFBR1, TGFBR2, TGFBR3, TGIF1,
TGIF2, TGIF2-RAB5IF, TGM1, TGM2, TGM5, TGOLN2, TGS1, TH, THADA, THAP1, THAP10, THAP11, THAP12, THAP2, THAP3, THAP4, THAP5, THAP6, THAP7, THAP8, THAP9, THBD, THBS1, THBS3, THBS4,
THEM4, THEM6, THEMIS2, THG1L, THNSL1, THNSL2, THOC1, THOC2, THOC5, THOC6, THOC7, THOP1, THPO, THRA, THRAP3, THRB, THSD1, THSD4, THSD8, THTPA, THUMPD1, THUMPD2, THUMPD3, THYN1, TIA1,
TIAL1, TIAM1, TIAM2, TICAM1, TICAM2, TICRR, TIFA, TIGAR, TIGD1, TIGD2, TIGD3, TIGD4, TIGD5, TIGD6, TIGD7, TIGIT, TIMCC, TIMELESS, TIMM10, TIMM10B, TIMM13, TIMM17A, TIMM17B, TIMM21, TIMM22,
TIMM23B, TIMM29, TIMM44, TIMM50, TIMM8A, TIMM8B, TIMM9, TIMMDC1, TIMP1, TIMP3, TINAG, TINAGL1, TINCR, TINF2, TIPARP, TIPE1, TIPE2, TIPIN, TIPRL, TIRAP, TJAP1, TJP1, TJP2, TJP3, TK1,
TK2, TKFC, TKT, TLCD1, TLCD2, TLCD3A, TLCD3B, TLCD4, TLCD4-RWDD3, TLCD5, TLDC2, TLE1, TLE2, TLE3, TLE4, TLE5, TLE6, TLK1, TLK2, TLL1, TLL2, TLN1, TLN2, TLNRD1, TLR1,
TLR10, TLR3, TLR5, TLR6, TLX3, TM2D1, TM2D2, TM2D3, TM4SF1, TM4SF18, TM4SF19, TM4SF4, TM4SF5, TM6SF1, TM7SF2, TM7SF3, TM9SF1, TM9SF2, TM9SF3, TM9SF4, TMA16, TMA7, TMBIM1, TMBIM4, TMBIM6,
TMC1, TMC3, TMC4, TMC5, TMC6, TMC7, TMC8, TMCC1, TMCC2, TMCC3, TMCO1, TMCO4, TMCO5A, TMCO6, TMED1, TMED10, TMED2, TMED3, TMED4, TMED5, TMED7, TMED9, TMEFF2, TMEM100, TMEM101,
TMEM102, TMEM105, TMEM106A, TMEM106B, TMEM106C, TMEM107, TMEM11, TMEM115, TMEM116, TMEM117, TMEM120A, TMEM120B, TMEM121, TMEM121B, TMEM123, TMEM125, TMEM126A, TMEM126B, TMEM127, TMEM128, TMEM129, TMEM130, TMEM131, TMEM131L, TMEM132A,
TMEM132B, TMEM134, TMEM135, TMEM138, TMEM139, TMEM140, TMEM141, TMEM143, TMEM144, TMEM145, TMEM147, TMEM14A, TMEM14B, TMEM14C, TMEM150A, TMEM150B, TMEM154, TMEM158, TMEM160, TMEM161A, TMEM161B, TMEM164, TMEM165, TMEM167A, TMEM167B,
TMEM168, TMEM169, TMEM170A, TMEM170B, TMEM171, TMEM175, TMEM177, TMEM178B, TMEM179B, TMEM18, TMEM181, TMEM182, TMEM183A, TMEM184A, TMEM184B, TMEM184C, TMEM185A, TMEM185B, TMEM186, TMEM187, TMEM190, TMEM191B, TMEM191C, TMEM192, TMEM198,
TMEM200A, TMEM200B, TMEM201, TMEM203, TMEM204, TMEM205, TMEM208, TMEM209, TMEM212, TMEM216, TMEM217, TMEM218, TMEM219, TMEM220, TMEM221, TMEM222, TMEM223, TMEM230, TMEM231, TMEM232, TMEM234, TMEM237, TMEM238, TMEM238L, TMEM240,
TMEM242, TMEM243, TMEM245, TMEM248, TMEM25, TMEM250, TMEM253, TMEM254, TMEM255A, TMEM255B, TMEM256, TMEM256-PLSCR3, TMEM258, TMEM259, TMEM260, TMEM263, TMEM265, TMEM266, TMEM267, TMEM268, TMEM271, TMEM272, TMEM33, TMEM35B, TMEM37,
TMEM38A, TMEM38B, TMEM39A, TMEM39B, TMEM40, TMEM41A, TMEM41B, TMEM42, TMEM43, TMEM44, TMEM45A, TMEM45B, TMEM47, TMEM50A, TMEM50B, TMEM51, TMEM52, TMEM52B, TMEM53, TMEM54, TMEM59, TMEM60, TMEM61, TMEM62, TMEM63A,
TMEM63B, TMEM63C, TMEM64, TMEM65, TMEM67, TMEM68, TMEM69, TMEM70, TMEM72, TMEM74, TMEM79, TMEM80, TMEM82, TMEM86A, TMEM87A, TMEM87B, TMEM88, TMEM8B, TMEM9, TMEM91, TMEM92, TMEM94, TMEM95, TMEM97, TMEM9B,
TMF1, TMIE, TMOD1, TMOD2, TMOD3, TMOD4, TMPO, TMPPE, TMPRSS11F, TMPRSS13, TMPRSS2, TMPRSS3, TMPRSS4, TMPRSS5, TMSB10, TMSB15A, TMSB15B, TMSB4X, TMT1A, TMT1B, TMTC1, TMTC2, TMTC3, TMTC4, TMUB1,
TMUB2, TMX1, TMX2, TMX3, TMX4, TNC, TNF, TNFAIP1, TNFAIP2, TNFAIP3, TNFAIP8, TNFRSF10A, TNFRSF10B, TNFRSF10C, TNFRSF10D, TNFRSF11A, TNFRSF12A, TNFRSF14, TNFRSF17, TNFRSF19, TNFRSF1A, TNFRSF1B, TNFRSF21, TNFRSF6B, TNFRSF8,
TNFRSF9, TNFSF10, TNFSF12, TNFSF13, TNFSF13B, TNFSF15, TNFSF9, TNIK, TNIP1, TNIP2, TNK1, TNK2, TNKS, TNKS2, TNNC1, TNNC2, TNNI3, TNNI3K, TNNT1, TNNT2, TNNT3, TNPO1, TNPO2, TNPO3, TNRC18,
TNRC6A, TNRC6B, TNRC6C, TNS1, TNS2, TNS3, TNS4, TNXB, TOB1, TOB2, TOE1, TOGARAM1, TOGARAM2, TOLLIP, TOM1, TOM1L1, TOM1L2, TOMM20, TOMM20L, TOMM22, TOMM34, TOMM40, TOMM40L, TOMM5, TOMM6,
TOMM7, TOMM70, TONSL, TOP1, TOP1MT, TOP2A, TOP2B, TOP3A, TOP3B, TOP6BL, TOPBP1, TOPORS, TOR1A, TOR1AIP1, TOR1AIP2, TOR1B, TOR2A, TOR3A, TOR4A, TOX, TOX2, TOX4, TP53, TP53BP1, TP53BP2,
TP53I11, TP53I13, TP53I3, TP53INP1, TP53INP2, TP53RK, TP53TG5, TP63, TP73, TPBG, TPBGL, TPCN1, TPCN2, TPD52, TPD52L1, TPD52L2, TPGS1, TPGS2, TPH2, TPI1, TPK1, TPM1, TPM2, TPM3, TPM4,
TPMT, TPP1, TPP2, TPPP, TPPP3, TPR, TPRA1, TPRG1, TPRG1L, TPRKB, TPRN, TPRX1, TPSD1, TPST1, TPST2, TPT1, TPX2, TRA2A, TRA2B, TRABD, TRABD2A, TRABD2B, TRAC, TRADD, TRAF1,
TRAF2, TRAF4, TRAF5, TRAF6, TRAF7, TRAFD1, TRAIP, TRAJ10, TRAJ11, TRAJ12, TRAJ27, TRAJ28, TRAJ31, TRAJ32, TRAJ33, TRAJ34, TRAJ41, TRAJ43, TRAJ44, TRAJ45, TRAJ46, TRAJ47, TRAJ48, TRAJ49, TRAJ52,
TRAJ54, TRAJ56, TRAJ57, TRAJ7, TRAK1, TRAK2, TRAM1, TRAM2, TRANK1, TRAP1, TRAPPC1, TRAPPC10, TRAPPC11, TRAPPC12, TRAPPC13, TRAPPC14, TRAPPC2, TRAPPC2B, TRAPPC2L, TRAPPC3, TRAPPC4, TRAPPC5, TRAPPC6A, TRAPPC6B, TRAPPC8,
TRAPPC9, TRARG1, TRBJ2-4, TRBJ2-5, TRBJ2-6, TRBJ2-7, TRDMT1, TREH, TRERF1, TREX1, TREX2, TRHDE, TRIAP1, TRIB1, TRIB2, TRIB3, TRIM11, TRIM13, TRIM14, TRIM15, TRIM16L, TRIM17, TRIM2, TRIM21, TRIM22,
TRIM23, TRIM24, TRIM25, TRIM26, TRIM27, TRIM28, TRIM29, TRIM3, TRIM31, TRIM32, TRIM33, TRIM34, TRIM35, TRIM36, TRIM37, TRIM38, TRIM39, TRIM4, TRIM40, TRIM41, TRIM44, TRIM45, TRIM46, TRIM47, TRIM5,
TRIM52, TRIM56, TRIM58, TRIM59, TRIM6, TRIM6-TRIM34, TRIM62, TRIM65, TRIM66, TRIM67, TRIM69, TRIM7, TRIM8, TRIM9, TRIO, TRIOBP, TRIP10, TRIP11, TRIP12, TRIP13, TRIP4, TRIP6, TRIQK, TRIR, TRIT1,
TRMO, TRMT1, TRMT10A, TRMT10C, TRMT11, TRMT112, TRMT13, TRMT1L, TRMT2A, TRMT2B, TRMT44, TRMT5, TRMT6, TRMT61A, TRMT61B, TRMT9B, TRMU, TRNAU1AP, TRNP1, TRNT1, TROAP, TRPC1, TRPC3, TRPC4, TRPC4AP,
TRPM4, TRPM7, TRPS1, TRPT1, TRPV2, TRPV3, TRPV4, TRRAP, TRUB1, TRUB2, TSACC, TSC1, TSC2, TSC22D1, TSC22D2, TSC22D3, TSC22D4, TSEN15, TSEN2, TSEN34, TSEN54, TSFM, TSG101, TSGA10, TSHZ1,
TSHZ2, TSHZ3, TSKU, TSLIG1, TSLIG2, TSLIG3A, TSLIG3B, TSLIG3C, TSLP, TSN, TSNARE1, TSNAX, TSNAX-DISC1, TSNAXIP1, TSPAN1, TSPAN10, TSPAN12, TSPAN13, TSPAN14, TSPAN15, TSPAN17, TSPAN2, TSPAN3, TSPAN31, TSPAN32,
TSPAN33, TSPAN4, TSPAN5, TSPAN6, TSPAN7, TSPAN8, TSPAN9, TSPEAR, TSPO, TSPO2, TSPOAP1, TSPYL1, TSPYL2, TSPYL4, TSR1, TSR2, TSR3, TSSC4, TSSK2, TSSK3, TSSK6, TST, TSTD1, TSTD2, TTBK1,
TTBK2, TTC12, TTC13, TTC14, TTC16, TTC17, TTC19, TTC21A, TTC21B, TTC22, TTC23, TTC23L, TTC27, TTC28, TTC3, TTC31, TTC32, TTC33, TTC34, TTC38, TTC39A, TTC39B, TTC39C, TTC4, TTC5,
TTC6, TTC7A, TTC7B, TTC8, TTC9, TTC9B, TTC9C, TTF1, TTF2, TTI1, TTI2, TTK, TTL, TTLL1, TTLL11, TTLL12, TTLL13, TTLL2, TTLL3, TTLL4, TTLL5, TTLL6, TTLL7, TTLL8, TTLL9,
TTPAL, TTYH1, TTYH2, TTYH3, TUB, TUBA1A, TUBA1B, TUBA1C, TUBA4A, TUBA4B, TUBA8, TUBAL3, TUBB, TUBB2A, TUBB2B, TUBB3, TUBB4A, TUBB4B, TUBB6, TUBB8, TUBE1, TUBG1, TUBG2, TUBGCP2, TUBGCP3,
TUBGCP5, TUBGCP6, TUFM, TUFT1, TULP2, TULP3, TULP4, TUSC1, TUSC2, TUSC3, TUT1, TUT4, TUT7, TVP23A, TVP23B, TVP23C, TWF1, TWF2, TWIST1, TWNK, TWSG1, TXK, TXLNA, TXLNB, TXLNG,
TXN, TXN2, TXNDC11, TXNDC12, TXNDC15, TXNDC16, TXNDC17, TXNDC5, TXNDC9, TXNIP, TXNL1, TXNL4A, TXNL4B, TXNRD1, TXNRD2, TYK2, TYMP, TYMS, TYRO3, TYSND1, TYW1, TYW1B, TYW2, TYW3, TYW5,
TZMP1, U2AF1, U2AF1L4, U2AF2, U2SURP, UACA, UAP1, UAP1L1, UBA1, UBA2, UBA3, UBA5, UBA52, UBA6, UBAC1, UBAC2, UBALD1, UBALD2, UBAP1, UBAP2, UBAP2L, UBASH3B, UBB, UBC, UBE2A,
UBE2B, UBE2C, UBE2D1, UBE2D2, UBE2D3, UBE2D4, UBE2E1, UBE2E2, UBE2E3, UBE2F, UBE2F-SCLY, UBE2G1, UBE2G2, UBE2H, UBE2I, UBE2J1, UBE2J2, UBE2K, UBE2L3, UBE2L5, UBE2L6, UBE2M, UBE2N, UBE2O, UBE2Q1,
UBE2Q2, UBE2R2, UBE2S, UBE2T, UBE2V1, UBE2V2, UBE2W, UBE2Z, UBE3A, UBE3B, UBE3C, UBE3D, UBE4A, UBE4B, UBFD1, UBIAD1, UBL3, UBL4A, UBL5, UBL7, UBLCP1, UBN1, UBN2, UBOX5, UBP1,
UBQLN1, UBQLN2, UBQLN4, UBR1, UBR2, UBR3, UBR4, UBR5, UBR7, UBTD1, UBTD2, UBTF, UBXN1, UBXN10, UBXN11, UBXN2A, UBXN2B, UBXN4, UBXN6, UBXN7, UCHL1, UCHL3, UCHL5, UCK1, UCK2,
UCKL1, UCN2, UCP2, UEVLD, UFC1, UFD1, UFL1, UFM1, UFSP1, UFSP2, UGCG, UGDH, UGGT1, UGGT2, UGP2, UGT1A6, UGT8, UHMK1, UHRF1, UHRF2, UIMC1, ULBP1, ULBP2, ULBP3, ULK1,
ULK2, ULK3, ULK4, UMAD1, UMODL1, UMPS, UNC119, UNC13B, UNC13D, UNC45A, UNC50, UNC5A, UNC5B, UNC5C, UNC5CL, UNC79, UNC93A, UNC93B1, UNCX, UNG, UNK, UNKL, UPF1, UPF2, UPF3A,
UPF3B, UPK2, UPK3B, UPK3BL1, UPP1, UPP2, UPRT, UQCC1, UQCC2, UQCC3, UQCC4, UQCC5, UQCC6, UQCR10, UQCR11, UQCRB, UQCRC1, UQCRC2, UQCRFS1, UQCRH, UQCRQ, URB1, URB2, URGCP, URGCP-MRPS24,
URI1, URM1, UROD, UROS, USB1, USE1, USF1, USF2, USF3, USH1C, USH1G, USHBP1, USO1, USP1, USP10, USP11, USP12, USP13, USP14, USP15, USP16, USP19, USP2, USP20, USP21,
USP22, USP24, USP25, USP27X, USP28, USP3, USP30, USP31, USP32, USP33, USP34, USP35, USP36, USP37, USP38, USP39, USP4, USP40, USP42, USP43, USP45, USP46, USP47, USP48, USP49,
USP5, USP51, USP53, USP54, USP6NL, USP7, USP8, USP9X, USPL1, UST, UTP14A, UTP15, UTP18, UTP20, UTP23, UTP25, UTP3, UTP4, UTP6, UTRN, UTS2B, UVRAG, UVSSA, UXS1, UXT,
VAC14, VAMP1, VAMP2, VAMP3, VAMP4, VAMP7, VAMP8, VANGL1, VANGL2, VAPA, VAPB, VARS1, VARS2, VASH1, VASH2, VASN, VASP, VAT1, VAV2, VAV3, VAX2, VBP1, VCAN, VCF1, VCF2,
VCL, VCP, VCPIP1, VCPKMT, VDAC1, VDAC2, VDAC3, VDR, VEGFA, VEPH1, VEZF1, VEZT, VGF, VGLL1, VGLL2, VGLL3, VGLL4, VHL, VIL1, VILL, VIM, VIPAS39, VIPR1, VIRMA, VKORC1,
VKORC1L1, VLDLR, VMA12, VMA21, VMA22, VMAC, VMP1, VOPP1, VPS11, VPS13A, VPS13B, VPS13C, VPS13D, VPS16, VPS18, VPS25, VPS26A, VPS26B, VPS26C, VPS28, VPS29, VPS33A, VPS33B, VPS35, VPS35L,
VPS36, VPS37A, VPS37B, VPS37C, VPS37D, VPS39, VPS41, VPS45, VPS4A, VPS4B, VPS50, VPS51, VPS52, VPS53, VPS54, VPS72, VPS8, VPS9D1, VRK1, VRK2, VRK3, VRTN, VSIG10, VSIG10L, VSIG2,
VSIG8, VSIR, VSNL1, VSTM2L, VSTM4, VSTM5, VTA1, VTCN1, VTI1A, VTI1B, VTN, VWA1, VWA2, VWA3B, VWA5A, VWA5B1, VWA5B2, VWA7, VWA8, VWC2, VWCE, VWDE, VXN, WAC, WAPL,
WARS1, WARS2, WAS, WASF1, WASF2, WASHC2A, WASHC2C, WASHC3, WASHC4, WASHC5, WASL, WBP1, WBP11, WBP1L, WBP2, WBP2NL, WBP4, WDCP, WDFY1, WDFY2, WDFY3, WDFY4, WDHD1, WDPCP, WDR1,
WDR11, WDR12, WDR13, WDR17, WDR18, WDR19, WDR20, WDR24, WDR25, WDR26, WDR27, WDR3, WDR31, WDR33, WDR35, WDR36, WDR37, WDR38, WDR4, WDR41, WDR43, WDR44, WDR45, WDR45B, WDR46,
WDR47, WDR48, WDR5, WDR53, WDR54, WDR55, WDR59, WDR5B, WDR6, WDR62, WDR7, WDR70, WDR73, WDR74, WDR75, WDR76, WDR77, WDR81, WDR82, WDR83, WDR83OS, WDR87, WDR89, WDR90, WDR91,
WDR93, WDR97, WDSUB1, WDTC1, WEE1, WFDC1, WFDC2, WFDC3, WFS1, WHAMM, WHR1, WHRN, WIPF1, WIPF2, WIPI1, WIPI2, WIZ, WLS, WNK1, WNK2, WNK3, WNK4, WNT10A, WNT10B, WNT11,
WNT2B, WNT4, WNT5A, WNT5B, WNT7A, WNT7B, WNT9A, WNT9B, WRAP53, WRAP73, WRN, WRNIP1, WSB1, WSB2, WT1, WTAP, WTIP, WWC1, WWC2, WWC3, WWOX, WWP1, WWP2, WWTR1, XAB2,
XAF1, XBP1, XDH, XIAP, XK, XKR4, XKR6, XKR7, XKR9, XKRX, XPA, XPC, XPNPEP1, XPNPEP3, XPO1, XPO4, XPO5, XPO6, XPO7, XPOT, XPR1, XRCC1, XRCC2, XRCC3, XRCC4,
XRCC5, XRCC6, XRN1, XRN2, XRRA1, XTBD1, XXYLT1, XYLB, XYLT2, YAE1, YAF2, YAP1, YARS1, YARS2, YBEY, YBX1, YBX2, YBX3, YDJC, YEATS2, YEATS4, YES1, YIF1A, YIF1B, YIPF1,
YIPF2, YIPF3, YIPF4, YIPF5, YJU2, YJU2B, YKT6, YLPM1, YME1L1, YOD1, YPEL1, YPEL2, YPEL3, YPEL5, YRDC, YTHDC1, YTHDC2, YTHDF1, YTHDF2, YTHDF3, YWHAB, YWHAE, YWHAG, YWHAH, YWHAQ,
YWHAZ, YY1, YY1AP1, ZAR1L, ZBBX, ZBED11, ZBED4, ZBED5, ZBED6, ZBED8, ZBED8L, ZBP1, ZBTB1, ZBTB10, ZBTB11, ZBTB12, ZBTB14, ZBTB16, ZBTB17, ZBTB18, ZBTB2, ZBTB20, ZBTB21, ZBTB22, ZBTB24,
ZBTB25, ZBTB26, ZBTB3, ZBTB32, ZBTB33, ZBTB34, ZBTB35, ZBTB37, ZBTB38, ZBTB39, ZBTB4, ZBTB40, ZBTB41, ZBTB42, ZBTB43, ZBTB44, ZBTB45, ZBTB48, ZBTB49, ZBTB5, ZBTB6, ZBTB7A, ZBTB7B, ZBTB7C, ZBTB8A,
ZBTB8B, ZBTB9, ZC2HC1A, ZC2HC1C, ZC3H10, ZC3H11A, ZC3H11D, ZC3H12A, ZC3H12C, ZC3H12D, ZC3H13, ZC3H14, ZC3H15, ZC3H18, ZC3H3, ZC3H4, ZC3H6, ZC3H7A, ZC3H7B, ZC3H8, ZC3HAV1, ZC3HAV1L, ZC3HC1, ZCCHC10, ZCCHC12,
ZCCHC14, ZCCHC17, ZCCHC18, ZCCHC2, ZCCHC24, ZCCHC4, ZCCHC7, ZCCHC8, ZCCHC9, ZCRB1, ZCWPW1, ZCWPW2, ZDHHC1, ZDHHC11, ZDHHC12, ZDHHC13, ZDHHC14, ZDHHC16, ZDHHC17, ZDHHC18, ZDHHC2, ZDHHC20, ZDHHC21, ZDHHC22, ZDHHC23,
ZDHHC24, ZDHHC3, ZDHHC4, ZDHHC5, ZDHHC6, ZDHHC7, ZDHHC8, ZDHHC9, ZEB1, ZEB2, ZER1, ZFAND1, ZFAND2A, ZFAND2B, ZFAND3, ZFAND4, ZFAND5, ZFAND6, ZFAT, ZFC3H1, ZFHX2, ZFHX3, ZFHX4, ZFP1, ZFP14,
ZFP2, ZFP28, ZFP3, ZFP30, ZFP36, ZFP36L1, ZFP36L2, ZFP41, ZFP42, ZFP57, ZFP62, ZFP64, ZFP69, ZFP69B, ZFP82, ZFP90, ZFP91, ZFP91-CNTF, ZFPL1, ZFPM1, ZFPM2, ZFR, ZFTA, ZFTRAF1, ZFX,
ZFYVE1, ZFYVE16, ZFYVE19, ZFYVE21, ZFYVE26, ZFYVE27, ZFYVE28, ZFYVE9, ZG16B, ZGPAT, ZGRF1, ZHX1, ZHX1-C8orf76, ZHX2, ZHX3, ZIC1, ZIC2, ZIC3, ZIC4, ZIC5, ZIK1, ZKSCAN1, ZKSCAN2, ZKSCAN3, ZKSCAN4,
ZKSCAN5, ZKSCAN7, ZKSCAN8, ZMAT1, ZMAT2, ZMAT5, ZMIZ1, ZMIZ2, ZMPSTE24, ZMYM1, ZMYM2, ZMYM3, ZMYM4, ZMYM5, ZMYM6, ZMYND10, ZMYND12, ZMYND15, ZMYND19, ZMYND8, ZNF10, ZNF100, ZNF101, ZNF106, ZNF107,
ZNF112, ZNF114, ZNF117, ZNF12, ZNF121, ZNF132, ZNF133, ZNF134, ZNF136, ZNF138, ZNF14, ZNF140, ZNF141, ZNF142, ZNF143, ZNF146, ZNF148, ZNF155, ZNF16, ZNF160, ZNF165, ZNF169, ZNF17, ZNF174, ZNF177,
ZNF18, ZNF180, ZNF181, ZNF182, ZNF184, ZNF185, ZNF189, ZNF19, ZNF195, ZNF197, ZNF2, ZNF20, ZNF200, ZNF202, ZNF205, ZNF207, ZNF211, ZNF212, ZNF213, ZNF214, ZNF217, ZNF219, ZNF221, ZNF222, ZNF223,
ZNF225, ZNF226, ZNF227, ZNF229, ZNF23, ZNF230, ZNF232, ZNF233, ZNF234, ZNF235, ZNF236, ZNF239, ZNF24, ZNF248, ZNF25, ZNF250, ZNF251, ZNF254, ZNF256, ZNF26, ZNF260, ZNF263, ZNF264, ZNF266, ZNF267,
ZNF268, ZNF274, ZNF275, ZNF276, ZNF277, ZNF28, ZNF280B, ZNF280C, ZNF280D, ZNF281, ZNF282, ZNF283, ZNF284, ZNF285, ZNF286A, ZNF286B, ZNF292, ZNF296, ZNF3, ZNF30, ZNF300, ZNF302, ZNF304, ZNF311, ZNF316,
ZNF317, ZNF318, ZNF319, ZNF32, ZNF320, ZNF321P, ZNF322, ZNF324, ZNF324B, ZNF326, ZNF331, ZNF333, ZNF334, ZNF335, ZNF337, ZNF33A, ZNF33B, ZNF34, ZNF341, ZNF343, ZNF345, ZNF346, ZNF35, ZNF350, ZNF354A,
ZNF354B, ZNF354C, ZNF358, ZNF362, ZNF365, ZNF367, ZNF37A, ZNF382, ZNF383, ZNF384, ZNF385A, ZNF385B, ZNF391, ZNF394, ZNF395, ZNF396, ZNF397, ZNF398, ZNF404, ZNF407, ZNF408, ZNF41, ZNF410, ZNF414, ZNF416,
ZNF417, ZNF418, ZNF419, ZNF420, ZNF423, ZNF425, ZNF426, ZNF428, ZNF430, ZNF432, ZNF433, ZNF436, ZNF438, ZNF439, ZNF44, ZNF440, ZNF441, ZNF442, ZNF443, ZNF444, ZNF446, ZNF449, ZNF45, ZNF451, ZNF460,
ZNF461, ZNF462, ZNF467, ZNF468, ZNF470, ZNF473, ZNF48, ZNF480, ZNF484, ZNF487, ZNF488, ZNF490, ZNF491, ZNF493, ZNF496, ZNF497, ZNF500, ZNF501, ZNF503, ZNF506, ZNF507, ZNF510, ZNF511, ZNF511-PRAP1, ZNF512,
ZNF512B, ZNF513, ZNF514, ZNF516, ZNF517, ZNF518A, ZNF518B, ZNF521, ZNF524, ZNF525, ZNF526, ZNF527, ZNF528, ZNF529, ZNF530, ZNF536, ZNF540, ZNF543, ZNF544, ZNF546, ZNF547, ZNF548, ZNF549, ZNF550, ZNF551,
ZNF552, ZNF554, ZNF555, ZNF556, ZNF557, ZNF558, ZNF559, ZNF560, ZNF561, ZNF562, ZNF563, ZNF564, ZNF565, ZNF566, ZNF567, ZNF568, ZNF569, ZNF57, ZNF570, ZNF571, ZNF572, ZNF574, ZNF575, ZNF576, ZNF577,
ZNF579, ZNF580, ZNF581, ZNF582, ZNF584, ZNF585A, ZNF585B, ZNF586, ZNF587B, ZNF589, ZNF592, ZNF593, ZNF594, ZNF596, ZNF597, ZNF598, ZNF599, ZNF600, ZNF605, ZNF606, ZNF607, ZNF608, ZNF609, ZNF611, ZNF613,
ZNF614, ZNF615, ZNF616, ZNF620, ZNF621, ZNF622, ZNF623, ZNF624, ZNF625, ZNF625-ZNF20, ZNF627, ZNF628, ZNF629, ZNF630, ZNF638, ZNF639, ZNF641, ZNF644, ZNF646, ZNF649, ZNF652, ZNF653, ZNF654, ZNF655, ZNF66,
ZNF664, ZNF665, ZNF668, ZNF669, ZNF670, ZNF670-ZNF695, ZNF671, ZNF672, ZNF674, ZNF675, ZNF678, ZNF681, ZNF684, ZNF687, ZNF688, ZNF689, ZNF691, ZNF692, ZNF695, ZNF696, ZNF697, ZNF699, ZNF7, ZNF70, ZNF700,
ZNF701, ZNF703, ZNF704, ZNF706, ZNF707, ZNF708, ZNF709, ZNF71, ZNF710, ZNF714, ZNF718, ZNF721, ZNF736, ZNF737, ZNF74, ZNF740, ZNF746, ZNF747, ZNF749, ZNF750, ZNF75A, ZNF75D, ZNF76, ZNF761, ZNF763,
ZNF764, ZNF765, ZNF766, ZNF768, ZNF77, ZNF770, ZNF771, ZNF772, ZNF773, ZNF774, ZNF775, ZNF776, ZNF778, ZNF780A, ZNF780B, ZNF782, ZNF783, ZNF784, ZNF785, ZNF786, ZNF787, ZNF788P, ZNF789, ZNF79, ZNF790,
ZNF791, ZNF792, ZNF793, ZNF799, ZNF8, ZNF800, ZNF805, ZNF808, ZNF81, ZNF813, ZNF814, ZNF816, ZNF821, ZNF823, ZNF827, ZNF829, ZNF83, ZNF830, ZNF836, ZNF837, ZNF839, ZNF84, ZNF841, ZNF843, ZNF844,
ZNF845, ZNF846, ZNF850, ZNF852, ZNF860, ZNF862, ZNF865, ZNF875, ZNF878, ZNF879, ZNF880, ZNF888, ZNF891, ZNF93, ZNFX1, ZNG1A, ZNG1C, ZNG1E, ZNHIT1, ZNHIT2, ZNHIT3, ZNHIT6, ZNRD2, ZNRF1, ZNRF2,
ZNRF3, ZP3, ZPBP2, ZPLD1, ZPR1, ZRANB2, ZRANB3, ZRSR2, ZSCAN10, ZSCAN12, ZSCAN16, ZSCAN2, ZSCAN20, ZSCAN21, ZSCAN22, ZSCAN23, ZSCAN25, ZSCAN26, ZSCAN29, ZSCAN30, ZSCAN31, ZSCAN32, ZSCAN5A, ZSCAN9, ZSWIM1,
ZSWIM3, ZSWIM4, ZSWIM6, ZSWIM7, ZSWIM8, ZSWIM9, ZUP1, ZW10, ZWILCH, ZWINT, ZXDB, ZXDC, ZYG11A, ZYG11B, ZYX, ZZEF1, ZZZ3
